microRNA set: HOXC4
Species: Homo sapiens
Database: miEAA, miRTarBase mature

microRNAs (53):
- hsa-let-7a-5p
- hsa-miR-10a-3p
- hsa-miR-1207-5p
- hsa-miR-1233-5p
- hsa-miR-124-3p
- hsa-miR-1249-5p
- hsa-miR-125a-5p
- hsa-miR-1273h-5p
- hsa-miR-1277-5p
- hsa-miR-132-3p
- hsa-miR-149-3p
- hsa-miR-1909-3p
- hsa-miR-190a-3p
- hsa-miR-194-3p
- hsa-miR-212-3p
- hsa-miR-26b-5p
- hsa-miR-30b-3p
- hsa-miR-3133
- hsa-miR-331-3p
- hsa-miR-3616-3p
- hsa-miR-3689a-3p
- hsa-miR-3689b-3p
- hsa-miR-3689c
- hsa-miR-4436b-3p
- hsa-miR-4510
- hsa-miR-4632-5p
- hsa-miR-4728-5p
- hsa-miR-4763-3p
- hsa-miR-4779
- hsa-miR-5011-5p
- hsa-miR-548b-3p
- hsa-miR-6127
- hsa-miR-6129
- hsa-miR-6130
- hsa-miR-6133
- hsa-miR-615-3p
- hsa-miR-656-3p
- hsa-miR-6721-5p
- hsa-miR-6722-3p
- hsa-miR-6731-5p
- hsa-miR-6735-5p
- hsa-miR-6760-5p
- hsa-miR-6778-5p
- hsa-miR-6779-5p
- hsa-miR-6780a-5p
- hsa-miR-6785-5p
- hsa-miR-6797-5p
- hsa-miR-6799-5p
- hsa-miR-6879-5p
- hsa-miR-6883-5p
- hsa-miR-7106-5p
- hsa-miR-7843-5p
- hsa-miR-8085
